Organism: Caenorhabditis elegans
Source: Alliance of Genome Resources disease annotations
Further genes annotated only to more specific terms: 442
Evidence codes: IEA electronic annotation

Associated genes (1):
- fshr-1 (G-protein coupled receptors family 1 profile domain-containing protein): implicated via orthology, IEA based on LHCGR (Hsa)

Disease: gonadal disease
An endocrine system disease that is located in the gonads.
Identifier: DOID:2277
Synonyms: gonadal disorder; gonadal disorders
Parent terms: is a endocrine system disease
Child terms with annotated genes: ovarian disease (280); disorder of sexual development (88); hypogonadism (77); testicular disease (104); Precocious Puberty (4)
